Organism: Homo sapiens
Source: Enrichr library DisGeNET
Set type: genes associated with a disease
Resource: https://www.disgenet.org

Genes (10):
FBLN1 HOXD8 HOXD@ EVX2 RASSF8 HOXD13 HOXA13 HOXD9 CD6 SPD3

Set: Syndactyly, type 2
